Disease: short-rib thoracic dysplasia 21 without polydactyly
Species: Homo sapiens
Database: GenCC gene-disease validity submissions
Identifier: MONDO:0030356

Genes (1):
- KIAA0753 (KIAA0753): strong (autosomal recessive, PanelApp Australia) PMID:26643951 PMID:28220259
